Organism: Homo sapiens
Source: miEAA, GO Annotations indirect mature

microRNAs (5):
- hsa-miR-124-3p
- hsa-miR-378a-5p
- hsa-miR-423-3p
- hsa-miR-615-3p
- hsa-miR-877-3p

microRNA set: Glc3Man9GlcNAc2 oligosaccharide glucosidase activity (GO:0004573)
